# HP_AUTOIMMUNE_CYTOPENIA

Organism: Homo sapiens
Source: MSigDB 2026.2.Hs, Human Phenotype Ontology

Autoimmune cytopenia. A reduction in one or more peripheral blood cell lineages resulting from immune-mediated destruction or impairment caused by an autoimmune process. []

Members (72):
PIK3CG ITPR3 LAT CD247 RAG1 DRG1 COPZ1 ZAP70 NBN ICOS TPP2 NRAS RASGRP1 IL2RB ARHGEF1 CD81 CBLB NLRP1 TLR7 RFXANK GALC TRAC NFKB2 WAS NHEJ1
RFXAP ARPC5 ITK PNP ITCH IKZF2 SMPD1 LCP2 IL7R CIITA PRKCD STAT1 IL2RA FASLG STAT3 DCLRE1C NFKB1 CTNNBL1 TOP2B PI4KA LRBA PSMG2 CASP10 SASH3 TLR8
CTLA4 FOXP3 FAS PAN2 PGM3 FCGR3B STK4 KMT2D DOCK11 CD3G KDM6A DEF6 SOCS1 STAT5B TTC7A PLD4 ACP5 STIM1 RFX5 MAGT1 RAG2 ADA

Exact source: HP:5210419
